GO0042384 cilium assembly
Rattus norvegicus, miEAA, miRWalk GO mature

microRNAs (1):
- rno-miR-9a-5p
